Organism: Sus scrofa
Source: Gene Ontology annotations
Aspect: molecular function
Evidence codes: IBA biological aspect of ancestor; IEA electronic annotation; ISS sequence or structural similarity

Genes annotated directly (4):
- HSD17B10 (hydroxysteroid 17-beta dehydrogenase 10): enables, IEA; IBA
- HSD17B8 (hydroxysteroid 17-beta dehydrogenase 8): enables, IEA; IBA; ISS
- HSD17B7 (hydroxysteroid 17-beta dehydrogenase 7): enables, IEA; IBA
- HSD17B2 (hydroxysteroid 17-beta dehydrogenase 2): enables, IBA; IEA

Genes annotated directly: enables, IEA (10):
- DHRS11 (dehydrogenase/reductase 11)
- HSD17B1 (hydroxysteroid 17-beta dehydrogenase 1)
- HSD17B11 (hydroxysteroid 17-beta dehydrogenase 11)
- HSD17B12 (hydroxysteroid 17-beta dehydrogenase 12)
- HSD17B13 (hydroxysteroid 17-beta dehydrogenase 13)
- HSD17B3 (hydroxysteroid 17-beta dehydrogenase 3)
- HSD17B4 (hydroxysteroid 17-beta dehydrogenase 4)
- HSD17B6 (hydroxysteroid 17-beta dehydrogenase 6)
- LOC110261008 (very-long-chain 3-oxoacyl-CoA reductase-B)
- RDH8 (retinol dehydrogenase 8)

GO term: estradiol 17-beta-dehydrogenase [NAD(P)+] activity
Catalysis of the reaction: estradiol-17-beta + NAD(P)+ = estrone + NAD(P)H + H+. The activity can use NAD+ or NADP+ as the acceptor.
Identifier: GO:0004303
Parent terms: is a steroid dehydrogenase activity, acting on the CH-OH group of donors, NAD or NADP as acceptor
